Phenotype: Focal sensory seizure with cephalic sensation
Species: Homo sapiens
Database: Human Phenotype Ontology gene annotations
Description: A seizure characterized by a sensation in the head such as light-headedness or headache as its first clinical manifestation.
Identifier: HP:0032810
Synonyms: Cephalic aura; Focal seizure with cephalic sensation; Partial seizure with cephalic sensation
Parent terms: is a Focal sensory seizure

Genes with this phenotype in their diseases (4):
- RELN (reelin): epilepsy, familial temporal lobe, 1 (OMIM:600512, 3/11)
- PCDH19 (protocadherin 19): developmental and epileptic encephalopathy, 9 (OMIM:300088, 1/3)
- LGI1 (leucine rich glioma inactivated 1): epilepsy, familial temporal lobe, 1 (OMIM:600512, 3/11)
- MICAL1 (microtubule associated monooxygenase, calponin and LIM domain containing 1): epilepsy, familial temporal lobe, 1 (OMIM:600512, 3/11)
